# EVSA-T

Organism: Homo sapiens
Source: Harmonizome dataset COSMIC Cell Line Gene Mutation Profiles
Set type: cell line
Association: gene-cell line associations by mutation of gene in cell line
Measurement: gene mutation by data aggregation

Genes (856):
AADACL2, AARS1, AASDH, ABCA13, ABCA7, ABCB1, ABCB4, ABCC2, ABCC9, ABL1, ABRAXAS2, ABTB3, ACCSL, ACER1, ACP6, ADA2, ADAM18, ADAM21, ADAM9, ADAMTS16, ADAMTSL1, ADAMTSL2, ADCY8, ADGRF2P, ADGRG4,
ADGRG5, ADGRV1, AGO4, AGT, AIM2, AKR1C2, AKT3, ALDH1A1, ALG1, ALG9, ALMS1, ALPI, ANKAR, ANKRD18A, ANKRD30B, ANKRD44, ANKUB1, ANO5, ANXA13, ANXA6, AOX1, APC, APCDD1, APLP1, APOB,
APOBEC1, APOBEC3D, ARF6, ARFGEF3, ARHGAP15, ARHGAP21, ARHGAP24, ARHGAP29, ARHGEF38, ARHGEF5, ARID4B, ARIH2, ARMC8, ARPC3, ASB1, ASCC3, ASCL1, ASGR2, ASH1L, ASPH, ASPM, ASS1, ASTN1, ASTN2, ASZ1,
ATG10, ATM, ATP12A, ATP1A4, ATP6V0D2, ATP7B, ATRNL1, ATXN3, AUH, AUTS2, BABAM2, BACE1, BEGAIN, BHMT2, BLTP3B, BNIP1, BRDT, BRINP3, BUB1, C2, C2CD3, C6, CA11, CABIN1, CACNA1S,
CALCOCO2, CAMSAP1, CAMSAP2, CAMSAP3, CAMTA1, CAND2, CAPN6, CASC3, CASP14, CASP7, CASS4, CATSPERB, CCDC102A, CCDC125, CCDC141, CCDC150, CCDC180, CCDC74B, CCDC91, CCL23, CCM2, CCNYL1, CCPG1, CDC42BPB, CDH1,
CDH19, CDH23, CDH26, CDH8, CDK1, CEACAM21, CELA1, CELF4, CEP120, CEP152, CEP55, CFAP251, CFAP46, CFAP57, CHD3, CHD4, CHD5, CHD6, CHRNA5, CIDEA, CISD2, CLDN12, CLDND2, CLEC18C, CLEC4M,
CLEC5A, CLPB, CLVS2, CLYBL, CNOT1, CNTN1, CNTN6, CNTRL, COCH, COL22A1, COL5A1, COL6A1, COL6A6, CORIN, CPEB2, CPXCR1, CPXM1, CPZ, CRABP1, CRB1, CRB2, CRELD1, CRIPAK, CRISP2, CSE1L,
CSMD2, CSMD3, CSNK1G1, CTDSP2, CTNNAL1, CUBN, CUL4A, CUL9, CUX1, CYP4V2, DBF4, DCAF1, DCAF12L1, DCAF6, DCDC2B, DCK, DDHD1, DDIT4, DDX53, DEFA5, DGKH, DIO2, DIP2B, DIRAS1, DLD,
DMD, DMPK, DNAH11, DNAH2, DNAH6, DNAH8, DNAJA1, DNAJC14, DNAJC30, DNTTIP2, DOCK3, DOCK4, DOCK7, DOCK8, DOCK9, DOP1B, DOT1L, DPP10, DPYS, DPYSL3, DRC2, DSC3, DTWD2, DTX4, EFHB,
EFTUD2, EGFL6, EGFR, EHMT1, EIF2B5, EIF4E3, ELK3, EMC9, ENOSF1, ENOX1, ENTPD2, EPB41L3, EPHA4, EPHB4, EPN1, EPS8L2, ERLEC1, ERP44, ESPL1, EVI5, EXT2, EYS, EZR, F8, FABP5,
FAF1, FAM120A, FAM133A, FAM13B, FAM151B, FAM193A, FAM234B, FAM47A, FAM47C, FANCD2, FAP, FAT2, FBN2, FBRS, FBXO15, FBXW10, FBXW10B, FBXW7, FCER1G, FCHO1, FCRL2, FCRL6, FDXACB1, FER1L6, FGF21,
FHL3, FIG4, FKBP15, FLG, FLI1, FLNA, FLRT1, FMN2, FN1, FOXD2, FOXJ3, FOXN2, FPR3, FREM1, FRMPD4, FRY, FTH1P19, FUBP1, FYCO1, GABRA3, GALR1, GARNL3, GARS1, GAS2L1, GCAT,
GCNA, GDPD4, GEMIN5, GGT2P, GIGYF1, GLI3, GLYCTK, GMFG, GNAT3, GOLGA4, GOLGB1, GPATCH11, GPBP1, GPR141, GPR158, GPR25, GPRC5A, GRAMD1B, GRIA2, GRIN3A, GRK4, GRM1, GRM7, GTF2B, GTF3C1,
GUCY2F, GULP1, H3C4, HACE1, HACL2, HAS1, HAS2, HAUS8, HAX1, HCN1, HHAT, HIGD2A, HIP1, HIVEP1, HJURP, HLA-DRB1, HLTF, HMCN1, HMGN5, HMGXB3, HMMR, HNRNPA1P16, HOOK2, HRNR, HS6ST2,
HSD17B10, HTR1E, HUWE1, HYDIN, ID2, IDO2, IFT70B, IGF2R, IGSF9B, IL10RB, IL16, IL33R, IL36R, INO80, INPP5E, IPO13, IQSEC1, IQSEC2, ITCH, ITGB1, ITGB1BP2, ITIH5, ITIH6, ITPR3, JADE3,
JAKMIP2, JUN, KANK4, KAZN, KBTBD7, KCNA1, KCNA4, KCNC3, KCNJ15, KCNQ4, KCTD3, KDM2A, KIAA1328, KIF13A, KIF21A, KIF4A, KIF7, KIR2DL4, KIR3DL3, KLHL1, KLHL24, KLHL4, KMT2C, KRTAP10-9, LAMA3,
LARGE2, LARP4B, LATS1, LGALS4, LGI1, LGI2, LHFPL5, LINC00174, LIPT1, LMLN, LPA, LRFN5, LRIT1, LRP2, LRP5L, LRRC7, LTB, LTBP3, LUZP1, LYSMD1, LYST, LZTS1, MACF1, MAGEA10, MAMDC4,
MAOA, MAP3K13, MAPKBP1, MARF1, MATR3, MBD4, MCF2L, MCM8, MCUR1, MDC1, MDH1B, MDN1, MFAP3L, MGAM, MGAT4B, MIA3, MKX, MLXIPL, MNS1, MPDZ, MRGPRX2, MRPL2, MS4A14, MS4A3, MSH3,
MSTN, MTCL2, MTTP, MUC16, MUC17, MUC19, MUC4, MUC5AC, MUC5B, MUC6, MUL1, MVP, MXRA5, MYBPC1, MYCBP2, MYH15, MYH6, MYH7, MYH8, MYO9A, MYT1L, NAALAD2, NBEA, NBEAL2, NCKAP5L,
NCOA7, NDUFS8, NEB, NEFH, NFASC, NFAT5, NFATC2IP, NFE2, NFYC, NHS, NIBAN1, NKAIN4, NKAP, NLRP2, NLRP3, NMBR, NOTCH4, NPR1, NRCAM, NRIP1, NRP1, NRXN1, NRXN3, NSD2, NTF3,
NTN3, NUMA1, NUP210, NUP214, NUP93, NXPE3, ODF2L, OPA1, OPHN1, OR10H1, OR2J2, OR2T33, OR2T4, OR4F6, OR51D1, OR56B1, OR5H6, OR6C68, OR7A2P, OR9G1, OSBP, OTUB2, PABPC3, PAIP1, PAK6,
PAM, PAQR9, PARD3, PARP12, PC, PCBP4, PCCA, PCDH10, PCDH17, PCDHGA12, PCDHGC5, PCLO, PCSK5, PDE3A, PDE7B, PDK3, PGLYRP4, PHACTR3, PHAX, PHF21A, PHKB, PHLDB1, PIBF1, PIK3C2A, PIK3CG,
PIK3R2, PIK3R3, PISD, PITX1, PKD1L2, PKHD1L1, PKNOX1, PLAAT1, PLCE1, PLEKHA5, PLEKHG4B, PLG, PLIN3, PLPPR4, PLSCR1, PLXNA1, POF1B, POGZ, POLG2, POLQ, POLR1A, POM121L2, POTED, POU3F4, POU5F1B,
PPEF2, PPL, PPP1R9A, PPP2R2C, PPP4R1L, PRDM10, PRDM2, PRDM4, PRDM6, PRDX4, PRKCSH, PRLR, PRMT5, PRPF38A, PRR14, PRRC2A, PRSS2, PRSS38, PRUNE2, PSG5, PSME2, PSME4, PTCH1, PTCH2, PTDSS1,
PTEN, PTPN13, PTPRK, PWP2, QSER1, R3HDM1, RAB11FIP2, RABGEF1, RANBP10, RANBP3L, RANGAP1, RAPH1, RASA1, RASAL1, RASAL3, RASGRF2, RASGRP4, RAVER2, RBFOX1, RBM10, RBM19, RBPJ, RCL1, RDH16, RELN,
RENBP, RERE, RET, REV1, RFC2, RFX6, RGL1, RGPD1, RGPD3, RHBDD2, RHOBTB1, RIMS2, RIN3, RINL, RNF157, RNGTT, ROCK2, ROS1, RPL27, RPS16, RPS5, RPS6KA6, RRBP1, RSPH3, RTP2,
RXFP1, SACK1B, SALL3, SAMD3, SAMD4B, SAMD9, SARDH, SARM1, SART3, SBF1, SCML4, SCN3A, SCN9A, SCNN1B, SDK1, SEC16A, SEC23A, SECISBP2L, SEMA3G, SEMA5A, SEMA6A, SETD1A, SF3B2, SGCB, SH3BP1,
SHANK2, SHROOM2, SIAE, SIDT1, SIGLEC16, SIMC1, SLC11A1, SLC13A4, SLC17A5, SLC20A2, SLC25A17, SLC2A4RG, SLC30A1, SLC44A1, SLC5A7, SLC9A4, SLC9A9, SLIT2, SLITRK3, SLITRK6, SMARCA2, SMC1A, SMG7, SNED1, SOWAHC,
SPAG1, SPATA16, SPATA20, SPEN, SPG11, SPTBN4, SPTLC3, SSBP4, SSTR4, SSU72, ST6GAL2, ST6GALNAC5, STARD8, STARD9, STT3A, STUB1, SULF1, SUN1, SYNE1, SYNE2, SYNJ2, SYNPO, TAAR2, TAF1, TANC1,
TANGO6, TBC1D17, TBC1D22B, TBC1D23, TBCK, TBPL1, TBX18, TCIRG1, TDP1, TDRD12, TELO2, TENT5A, TENT5D, TEPSIN, TESPA1, TET2, TEX15, TGFBR1, THADA, THAP11, THRA, TIAM1, TIAM2, TLK1, TMCC3,
TMEM102, TMEM198, TMEM255B, TMEM79, TMIGD2, TNC, TNIK, TNPO1, TOMM70, TP53, TPO, TRAPPC10, TRDMT1, TRDN, TREML4, TRIM54, TRIO, TRIP12, TRMT1, TRPM3, TRPM8, TRPS1, TRPV2, TRRAP, TTC17,
TTN, TTYH3, TUBA8, TXNRD3, UBASH3B, UBN2, UNC13C, UNC13D, UNC5A, UNC5D, UNC80, USF3, USH1C, USH2A, USO1, USP25, USP7, USP9X, VPS41, VPS45, WDR17, WDR27, WDR3, WDR55, WDR81,
WNK1, WWTR1, XPO1, XRN1, YIPF6, YJU2B, YLPM1, ZBBX, ZBTB6, ZC3H12A, ZCCHC7, ZDHHC5, ZDHHC9, ZFHX3, ZFHX4, ZFP14, ZFP3, ZFP64, ZFPM2, ZMAT1, ZMAT5, ZNF10, ZNF180, ZNF2, ZNF20,
ZNF200, ZNF208, ZNF234, ZNF236, ZNF260, ZNF268, ZNF28, ZNF284, ZNF285, ZNF30, ZNF318, ZNF331, ZNF354A, ZNF451, ZNF521, ZNF526, ZNF598, ZNF668, ZNF682, ZNF729, ZNF730, ZNF777, ZNF780B, ZNF808, ZNF812P,
ZNF844, ZNF852, ZNF91, ZSCAN18, ZSCAN25, ZSWIM3
